regulation of acrosome reaction (GO:0060046)
Mus musculus, miEAA, GO Annotations indirect mature

microRNAs (4):
- mmu-miR-1199-5p
- mmu-miR-7b-5p
- mmu-miR-124-3p
- mmu-miR-9-5p
